# mitotic spindle pole body

Organism: Homo sapiens
Source: Harmonizome dataset COMPARTMENTS Text-mining Protein Localization Evidence Scores
Set type: cellular component
Association: protein-cellular component associations from automated text-mining of biomedical literature
Measurement: association by text-mining

The microtubule organizing center on a spindle that forms as part of mitosis; functionally homologous to the animal cell centrosome. (Gene Ontology, GO_0044732)

Genes (14):
- SFI1 (SFI1 centrin binding protein)
- CCP110 (centriolar coiled-coil protein 110)
- TUBGCP2 (tubulin gamma complex component 2)
- AMT (aminomethyltransferase)
- CDC37 (cell division cycle 37, HSP90 cochaperone)
- STK38 (serine/threonine kinase 38)
- CDC7 (cell division cycle 7)
- CDC14A (cell division cycle 14A)
- INCENP (inner centromere protein)
- GHRL (ghrelin and obestatin prepropeptide)
- AURKB (aurora kinase B)
- PLK1 (polo like kinase 1)
- PTPA (protein phosphatase 2 phosphatase activator)
- CDK1 (cyclin dependent kinase 1)
